# metalloexopeptidase activity

Organism: Homo sapiens
Source: Gene Ontology annotations
Aspect: molecular function
Evidence codes: IBA biological aspect of ancestor; IDA direct assay; IEA electronic annotation; NAS non-traceable author statement; TAS traceable author statement

Catalysis of the hydrolysis of a peptide bond not more than three residues from the N- or C-terminus of a polypeptide chain by a mechanism in which water acts as a nucleophile, one or two metal ions hold the water molecule in place, and charged amino acid side chains are ligands for the metal ions.

Genes annotated directly (9):
- ERAP1 (endoplasmic reticulum aminopeptidase 1): enables, IDA PMID:10220586
- METAP1 (methionyl aminopeptidase 1): enables, TAS PMID:16386852
- DPEP1 (dipeptidase 1): enables, TAS PMID:2303490
- ZMPSTE24 (zinc metallopeptidase STE24): enables, TAS PMID:10373325
- METAP1D (methionyl aminopeptidase type 1D, mitochondrial): enables, TAS PMID:14532271
- LAP3 (leucine aminopeptidase 3): enables, NAS PMID:1908238
- METAP2 (methionyl aminopeptidase 2): enables, IDA PMID:8858118; IBA
- NUDT16 (nudix hydrolase 16): enables, IDA PMID:21337011
- RNPEP (arginyl aminopeptidase): enables, NAS PMID:12119107

Genes annotated directly: enables, IEA (4):
- DPP3 (dipeptidyl peptidase 3)
- ERMP1 (endoplasmic reticulum metallopeptidase 1)
- PEPD (peptidase D)
- XPNPEP3 (X-prolyl aminopeptidase 3)

Further genes annotated to more specific terms (58):
- ACE (angiotensin I converting enzyme)
- ACE2 (angiotensin converting enzyme 2)
- ADAM10 (ADAM metallopeptidase domain 10)
- ADAM17 (ADAM metallopeptidase domain 17)
- AGBL1 (AGBL carboxypeptidase 1)
- AGBL2 (AGBL carboxypeptidase 2)
- AGBL3 (AGBL carboxypeptidase 3)
- AGBL4 (AGBL carboxypeptidase 4)
- AGBL5 (AGBL carboxypeptidase 5)
- AGTPBP1 (ATP/GTP binding carboxypeptidase 1)
- ANPEP (alanyl aminopeptidase, membrane)
- AOPEP (aminopeptidase O (putative))
- CNDP1 (carnosine dipeptidase 1)
- CNDP2 (carnosine dipeptidase 2)
- CPA1 (carboxypeptidase A1)
- CPA2 (carboxypeptidase A2)
- CPA3 (carboxypeptidase A3)
- CPA4 (carboxypeptidase A4)
- CPA5 (carboxypeptidase A5)
- CPA6 (carboxypeptidase A6)
- CPB1 (carboxypeptidase B1)
- CPB2 (carboxypeptidase B2)
- CPD (carboxypeptidase D)
- CPE (carboxypeptidase E)
- CPM (carboxypeptidase M)
- CPN1 (carboxypeptidase N subunit 1)
- CPO (carboxypeptidase O)
- CPQ (carboxypeptidase Q)
- CPXM1 (carboxypeptidase X, M14 family member 1)
- CPXM2 (carboxypeptidase X, M14 family member 2)
- CPZ (carboxypeptidase Z)
- DNPEP (aspartyl aminopeptidase)
- DPEP2 (dipeptidase 2)
- ENPEP (glutamyl aminopeptidase)
- ERAP2 (endoplasmic reticulum aminopeptidase 2)
- FOLH1 (folate hydrolase 1)
- FOLH1B (folate hydrolase 1B (pseudogene))
- LNPEP (leucyl and cystinyl aminopeptidase)
- LTA4H (leukotriene A4 hydrolase)
- LVRN (laeverin)
- MATCAP1 (microtubule associated tyrosine carboxypeptidase 1)
- MEP1A (meprin A subunit alpha)
- MME (membrane metalloendopeptidase)
- MMP14 (matrix metallopeptidase 14)
- MMP15 (matrix metallopeptidase 15)
- MMP16 (matrix metallopeptidase 16)
- MMP17 (matrix metallopeptidase 17)
- NAALAD2 (N-acetylated alpha-linked acidic dipeptidase 2)
- NPEPPS (aminopeptidase puromycin sensitive)
- NPEPPSP1 (NPEPPS pseudogene 1)
- PRCP (prolylcarboxypeptidase)
- PREP (prolyl endopeptidase)
- RNPEPL1 (arginyl aminopeptidase like 1)
- TRHDE (thyrotropin releasing hormone degrading enzyme)
- VASH1 (vasohibin 1)
- VASH2 (vasohibin 2)
- XPNPEP1 (X-prolyl aminopeptidase 1)
- XPNPEP2 (X-prolyl aminopeptidase 2)

Identifier: GO:0008235
Parent terms: is a metallopeptidase activity; is a exopeptidase activity
Child terms with annotated genes: metallocarboxypeptidase activity (34); metalloaminopeptidase activity (26); metallodipeptidase activity (9)
